Organism: Caenorhabditis elegans
Source: WormBase anatomy annotations

Genes expressed here (4):
- egl-18 (Putative transcription factor egl-18): WBPaper00004833
- elt-6 (Transcription factor elt-6): WBPaper00004833
- hcp-3 (Histone H3-like centromeric protein hcp-3): uncertain, WBPaper00005281
- nhr-2 (Nuclear hormone receptor family member nhr-2): uncertain, WBPaper00002779

Genes expressed here: WBPaper00040986 (4):
- ceh-32 (Homeobox protein ceh-32)
- myrf-2 (Myelin regulatory factor homolog 2, N-terminal)
- ceh-41 (Homeobox domain-containing protein)
- zip-8 (bZIP transcription factor 8)

Structure: ABalppppap
embryonic cell
Identifier: WBbt:0006050
Parent terms: is a embryonic cell
